# iron ion import across plasma membrane

Organism: Gallus gallus
Source: Gene Ontology annotations
Aspect: biological process
Evidence codes: IEA electronic annotation

The directed movement of iron ions from outside of a cell, across the plasma membrane and into the cytosol.

Genes annotated directly (1):
- SLC39A8 (solute carrier family 39 member 8): involved in, IEA

Identifier: GO:0098711
Synonyms: iron ion import into cell
Parent terms: is a iron import into cell; is a iron ion transmembrane transport; is a inorganic cation import across plasma membrane
